Set: Progressive Sensorineural Hearing Impairment
Species: Homo sapiens
Database: Harmonizome dataset DisGeNET Gene-Disease Associations
Description: A progressive form of sensorineural hearing impairment. (Human Phenotype Ontology, HP_0000408)
Link: https://www.disgenet.org/browser/0/1/0/C1843156
Set type: disease
Association: gene-disease associations curated from genetic association studies
Measurement: genetic association by data aggregation from genome-wide association and other genetic association studies

Genes (67):
ACTG1 ALMS1 ARSG ASXL3 ATP1A2 ATP1A3 ATP6V0A4 ATP6V1B1 CLRN1 CNTNAP1 COCH DIAPH1 DPT EYA4 FGF3 GATA3 GFER GIPC3 GJB2 GJB3 GJB6 GRXCR1 GSDME HSPA4 IARS2
IDH2 IFNLR1 KCNQ4 KMT2D MCM2 MPZ MPZL2 MT-CO1 MT-CO2 MT-CO3 MT-CYB MT-ND1 MT-ND5 MT-ND6 MYH14 MYH9 MYO15A MYO3A MYO6 MYO7A NLRP3 OPA1 P2RX2 PEX1 PEX6
POU3F4 PSIP1 SEMA3D SLC25A4 SLC25A42 SLC29A3 SMC1A SMPX SOAT1 SYNE4 TECTA TIMM8A TMC1 TPRN TUB USH2A WFS1
